Organism: Saccharomyces cerevisiae S288C
Source: Saccharomyces Genome Database phenotype annotations

Genes whose perturbation gives this phenotype (1):
- HOG1 (mitogen-activated protein kinase HOG1): null, classical genetics, after recover from temporary growth arrest, mutant cells proliferate to high density but do not arre PMID:19447106

Phenotype: entry into G0 (stationary phase): abnormal (sodium chloride)
Parent terms: is a entry into G0 (stationary phase): abnormal
